# peroxisome transport along microtubule

Organism: Macaca mulatta
Source: Gene Ontology annotations
Aspect: biological process
Evidence codes: IEA electronic annotation

The directed movement of a peroxisome along a microtubule, mediated by motor proteins.

Genes annotated directly (1):
- PEX14 (peroxisomal biogenesis factor 14): involved in, IEA

Identifier: GO:0036250
Parent terms: is a organelle transport along microtubule
